# intracellular vesicle

Organism: Bos taurus
Source: Gene Ontology annotations
Aspect: cellular component
Further genes annotated only to more specific terms: 1489
Evidence codes: IEA electronic annotation; ISS sequence or structural similarity

Any vesicle that is part of the intracellular region.

Genes annotated directly (4):
- GABRR2 (gamma-aminobutyric acid type A receptor subunit rho2): is active in, IEA
- MCOLN1 (mucolipin TRP cation channel 1): is active in, IEA
- TMEM163 (transmembrane protein 163): is active in, IEA
- TYRP1 (tyrosinase related protein 1): located in, IEA; ISS

Genes annotated directly: located in, IEA (5):
EGFR, ABCA1, PLCG2, LRIG2, ABCA13

Identifier: GO:0097708
Parent terms: is a vesicle; is a intracellular membrane-bounded organelle
Child terms with annotated genes: cytoplasmic vesicle (1495)
